# H3K14ac_IMR90

Organism: Homo sapiens
Source: Harmonizome dataset Roadmap Epigenomics Histone Modification Site Profiles
Set type: histone modification site profile
Association: gene-histone modification site profile associations by modification of histone near gene in cell or tissue
Measurement: histone DNA-binding by ChIP-seq

Genes (2450):
NDUFA13, NUP205, XRN2, TFG, ATPAF1, KIAA1191, MCRS1, FAM114A2, NVL, VIT, SLC26A2, GPATCH8, THAP7-AS1, JRKL, APOL6, FASTKD2, DCUN1D5, XBP1, M6PR, LINC00486, KIAA0586, UBAC2-AS1, IRF3, ZNF880, ITGAV,
SLMO2-ATP5E, ZNF234, EIF2AK2, FHIP2A, PGAM1, GHDC, SRP14, ZNF594, COMMD1, DIS3L, STAMBP, SNRPA1, CLPX, NAALADL2, IMPACT, ZNF846, CCDC43, RAD17, TTC4, RAP1A, BDNF-AS, RPL37A, IRAK4, TRPC4AP, FANCI,
MYL6B, NUP42, PYCR1, IKBKE, RPL8, NPHP1, SNORD26, GMFB, ZNF420, MAPKAP1, STARD4, PAIP2, OR51T1, CCDC59, ADAMTS12, MAP2K6, IDH3B, FGFR1OP2, SUPT4H1, BRAF, DYNLT3, TNFRSF17, SEM1, CCT6B, PGM1,
FAM168A, MRPS14, CSNK1G1, MEX3A, NXT1, TOB2, TRAM1L1, PDLIM7, SLC10A7, EEF1B2, DARS2, BCL2A1, BSN-DT, NSL1, WDFY2, SRRD, DGLUCY, LENG8, MIR1292, NPHP3-AS1, PIGT, WDR20, TIMM9, LSS, PHF5A,
CBY1, HEMK2, ALG8, RNF214, TBXA2R, DDX6, SMARCE1, TIAM2, LOC100270804, PARP9, MAP2K5, DENND6A, ARSA, ACACA, KPNA6, LOC100129361, POLD2, HP1BP3, SCO2, TAF13, MIR4754, RAMAC, METTL1, RNF169, LOC100507462,
TIMM10B, DOLK, SLFN12, ZMYND11, NPAT, TXNIP, AURKB, FLJ42351, ARHGAP20, GDE1, RBM7, LOC154872, ELP6, ERBB2, ZMAT5, PSMC3, DZIP3, SMYD4, METTL18, HECTD1, ASCC2, USP35, SAR1B, SLC30A9, RIDA,
TMSB4X, TBC1D7, HMGCL, SLC4A4, AGAP11, COPG1, ZNF800, FAM234A, SLC5A6, LOC100506083, ABI2, DYRK3, RNU4ATAC, ELMOD3, TLR3, RNF139, CYB5D2, AP4M1, TMEM9, SNORD139, AFG3L1P, COMMD4, LOC728084, BICRAL, RANBP1,
SLC30A6, LOC554206, PSMA5, LOC285692, GFUS, MPHOSPH10, TMEM161B, DNAJC27, TOGARAM1, TNFSF18, VPS16, KDM4A, APBA3, SNORD46, MDH1B, PGAP3, ANAPC7, ATP6AP1, TNFSF12-TNFSF13, PRKAG1, RUNX2, SH3RF2, WDR55, AMZ2, TRMT10B,
ZEB1, POP4, ZNF528, NOL10, SDHD, EXTL2, PELO, HNRNPA3, CA13, H1-5, GDAP2, CCDC97, ASB2, APTX, TMEM183A, HADHB, UQCR10, SSRP1, NUCB2, TBCC, AHR, ITPA, CD63, LOC100128993, C3orf62,
THRAP3, ZC3H10, MON2, PAPOLA, KLHL12, ZZEF1, IFI44, POLE3, CLNS1A, TSGA10, ZFYVE19, MIRLET7D, NIT2, INTS14, MRPL32, GTF2B, SGO1, LENG1, GCN1, AREL1, RPL23AP32, UQCC1, SNORA40, SMG8, CD9,
LINC01963, FAM13B, SMG5, RHOJ, RFX3, ARPC3, GREM1, ESR2, SRRM1, LOC100270746, DYNLT2, ANKRD44, MIR3975, MIR4657, LATS1, NOL8, KDM5C, SEC61G, H2AJ, STRADB, RIN2, RBMX, SLC27A3, ZFX, ARHGAP11A,
ZNF584, SLC30A7, PPT1, GNRH1, UTS2B, CDK5RAP1, PFDN2, CFAP298, NKAPL, PHKA2, SHISA5, IPPK, PRECSIT, SYDE1, TMEM42, ARL6IP6, TMEM140, GBF1, NDUFS1, DCP1A, LOC730102, RRP7BP, IFITM1, FEN1, H2BC15,
GATB, SLC2A12, ZNF619, SKA2, GOLM2, ERCC6L2-AS1, TRIM46, TTC5, ALG3, NOL3, BCLAF1, LRRC28, MED31, PTCD2, WDFY3, LMAN1, CAMTA2, ISY1, HAX1, NR1H3, MAP3K2, FBXL5, KLHL18, TSNAX, CHMP5,
MANBA, FUBP3, METTL15, CCNL2, ARID4A, IGF2BP3, SH3TC2, ATP8B4, ATF6, SESTD1, MYL9, STXBP4, ATR, ZDHHC6, WDR5B, SPATA2, ALAS1, ZNF41, YIPF1, GMCL1, ACCS, MBTPS1, BTD, RNF170, CNOT8,
DCTN4, PTK2, PSMB2, CNPY4, RUNDC1, SDE2, SCP2, METAP1D, FOXO4, PSMD7, PRPF4, ATP5F1C, LOC100272217, USP51, SEC31A, HAT1, NFRKB, DKFZP434A062, SF3B2, MPI, RPL35A, MAVS, ZKSCAN8, COMMD7, NAGK,
ARSL, ZER1, FKTN, MET, RTN4IP1, OSGEPL1, IL1RAPL1, CDK17, OSBPL1A, HPS1, BOD1L1, RASSF8, NUDT22, COPS7B, CSTF2T, FLCN, AP1M1, H2BC12, WDR35, AARSD1, PPARG, HSPA14, PAFAH1B3, PEX1, CIRSR,
C15orf40, GALK2, CALCRL, HEXIM1, ZSCAN30, DDIT3, PDE1A, SOS2, TMEM183BP, ACAD9, ZKSCAN2, MRPL46, VPS54, CACNB3, PEX3, UBE2V2, UFL1, ZNF790, CENPN, COPS2, PPM1D, AAAS, TOPBP1, TMEM53, QRSL1,
SNORD77, DZIP1L, C17orf67, DNTTIP2, SNAI2, EIF1AD, HNRNPUL2, PLS1, TMEM244, XPA, ZNF18, LRIG2, SUGT1P1, HPS4, CLTA, NMRAL2P, HYAL3, NDUFA9, MVB12A, CTDSP1, KCTD18, ASH1L, SFXN4, ATP5MG, DUSP1,
TUT4, NME6, SMARCD1, ZCRB1, NMNAT1, NHLRC2, SLC4A1AP, ACYP2, H4C9, GTF2F1, LYSMD1, GPR107, ZC3H15, FBXL6, SH3PXD2B, ATP6V1D, NUDT2, COX7A2L, AGO3, RCOR3, TRIM4, TMEM222, TRIM44, HEPACAM, ATP5F1A,
PRDM10, NT5C1B, MRPL50, ERICH6, DMC1, PPIL3, SUPT20H, HSCB, LTN1, TAOK1, BSCL2, SSR2, HSPA8, UBE4B, PTCD3, C1QBP, HIRIP3, DEDD, RFTN2, TADA2A, EIF2B4, USP48, MAP3K7CL, TYW2, FLJ13224,
RBM39, OGFOD1, ZNF148, LOC645434, ATP5PB, SDR39U1, CENPE, EPB41L4A-AS1, HMCN1, MIR4519, MTIF3, MED14, C1QTNF6, ISG20L2, NDUFS5, TRPM7, LCMT2, TTPAL, TNKS2, SNRPA, SLC25A46, METTL2A, SYNRG, DRG1, HSPB2-C11orf52,
VPS33A, SMIM15, SYF2, RPE, ABCG1, ZNF48, NUFIP1, DRAM2, NIFK, RBMXL1, PBLD, STX6, UROS, MAGEH1, ZNF579, FAM149B1, VCAM1, CALCOCO2, MRPL47, RIC8A, YWHAE, R3HDM2, GTF2H2C_2, GRK4, SNORD28,
UFC1, ATG10, POLH, EXOSC8, KIF3A, ZNF829, TRMO, HEBP1, AMACR, DCPS, BSDC1, C1orf50, HSPA9, SNORD44, RNF20, C12orf60, EED, PLEKHM3, CLHC1, RAB35, MRPS12, FBXW11, WDR33, FARSB, ZSCAN9,
SMCR8, SLIRP, ALDOA, SGO2, SIRT3, CCDC121, TNIP2, GFOD2, TGIF2-RAB5IF, SAP30BP, SLK, GRB2, KAT7, MRPL44, RBMX2, ARID1B, PSMA2, YY1AP1, RTL8C, TRAPPC13, SNRPC, SIRT6, INPP1, HELQ, PNO1,
PSPH, EMC4, FKBP8, UQCR11, UMPS, MYNN, VPS37C, CCDC169, MFAP4, IDH3A, GTF2H2C, CPSF7, SLC7A2, CWC25, FAM221B, ILF3, TRIQK, ZNF384, MARCHF6, GPALPP1, ZNF562, USF1, ANKRD31, AVPI1, SLC35D4,
JAK3, IPO9, EPS8, ANXA7, BCL9, ZNF146, ARIH2, ZNF414, CHST14, CKAP2, NEDD1, VPS39, CARF, LOC100506023, ISCA1, TIMM17A, ARHGAP11B, ABCB7, SUPV3L1, ZNF260, ZNF304, SDHAF4, ABHD10, NDUFA12, HSPB2,
ZNF708, KIF9, SPIDR, NUDT1, PCBD1, RANGAP1, STAT2, STXBP3, RPL4, C8orf48, C16orf95, NEK3, INKA2, MIR210, THAP7, UFSP2, PBX3, OSR1, NQO1, PSMD5, SNORD96A, CCDC34, ZBTB35, SCPEP1, PPP1R21,
DHFR2, ZDHHC5, RBFOX2, RIN1, ATP5MC2, RETSAT, TSPAN31, UBQLN1, PABIR3, ZNHIT3, RBM22, ZKSCAN4, CTNNAL1, MRPS18A, MACO1, DNAJC10, CTR9, BORCS7, SRBD1, FKBP5, WDR26, RABGGTA, LIG1, SUPT6H, ZNF830,
UBE2L6, PIGS, FERRY3, HSPB7, PRKRIP1, DDX59, PRR11, DRP2, PSG11, NEK11, TSR1, LMF2, MIR199B, TMED1, ASAH2B, LTAP1, RPL26, TRIP4, ALKBH4, CEP350, LOC100289495, SNORA21, MRPL48, SNORA44, LINC00520,
IFI6, PWP1, SELENOW, SAMD12, TOMM20, DNAJA2, BCO1, PCSK7, ZNF621, FDPS, THAP4, NCOA7, TBC1D17, TRAF7, SPAG16, NANP, PON2, PAQR3, MIR636, NAIF1, AP1G1, ZDHHC17, POT1, MEA1, IPO13,
SEC11A, BOLA3-DT, TOMM70, POLA2, NCAPH2, H2AC15, XRCC1, RHO, PARPBP, SLX4, NOD1, DMAC1, CMTR1, AGPS, INTS13, PSMC1, WDR62, AAR2, DGKH, SLC38A4, BORCS7-ASMT, VDAC3, DBT, WLS, MIGA1,
RPSAP52, PRICKLE1, MTCH2, ERP29, LINC00526, KIF18A, SUPT16H, PGBD4, ATP5MK, C11orf71, TTC41P, DET1, SYNJ2BP-COX16, CCDC15, CC2D2A, EIF2B5, SLC3A2, SPIN2B, LOC100289511, EIF3I, H2BC21, RIOK2, PITPNB, PEX11G, MTX1,
C1orf53, MIR564, TCEAL4, ZNF382, KRTAP2-2, LOC148413, NAA50, USPL1, CFL1P1, RPL22L1, KLHL28, TRPC1, EIF2S1, ERGIC3, MPV17, MAPK10, PLD3, ADIPOR1, NOP14, LPCAT4, PIKFYVE, NPRL2, RMP64, CENPP, PPP2R2A,
STK4, PA2G4, IFIT5, CCND3, MAN2B1, TMEM68, PTPA, AKAP10, IKBKG, AP3S1, CFL1, CHEK2, HSPA5, SPACDR, DHRS4, ADISSP, TBCE, APOM, ADH1C, NCOA3, KCNN4, MIR484, SNORD61, KRTAP4-7, ZFP36,
FAM156A, SLC8A1, SDF2, CCDC138, ZNF614, ODAD4, OXSM, SNORA74B, GPN3, BRK1, STPG1, ZNF133, GATC, MARCHF4, WDR48, SP140L, SLC25A53, PIK3R3, RPS6KB2, EXOC5, DLD, INO80, CARS1, TRIAP1, CIMIP6,
LPIN2, FBXL3, OGG1, MED7, MUL1, HOXA5, SCARNA16, ENTR1, ORC4, RNF111, UFSP1, SUGT1, ARIH1, RPS5, FER1L5, CAPN1, CLCN4, HMCES, PRKD3, PLOD3, RPL36AL, ATG4C, MCCC2, IKZF2, NUP43,
MRPL11, WSB2, ME2, SLC36A4, NUF2, CAVIN3, PBRM1, SMTN, GGCX, ERGIC2, LAMTOR3, ITGB1, GNG12, TMCO1, SIKE1, C1S, VNN2, CASC3, TERF2, PRKAR1A, SYNC, RPS23, OCIAD1, APEX1, EEF1AKMT1,
WDR6, AGK, IL13RA1, ZNF302, MIR181A2, TSTD2, LOC100505715, PTGR2, JPX, MBOAT1, LOC100507564, ATF2, HNRNPUL2-BSCL2, UBE2T, ST7L, AUNIP, HMGA1P7, NUP58, TPI1P2, LOC100506844, HDAC8, RASA2, LRRC40, MCC, COL6A4P1,
MCMDC2, RILPL1, POLI, PRELID3B, MAP3K1, NOP56, PHACTR2, DNAJC28, STARD3, CHCHD1, PCMTD1, NDUFA7, MUTYH, NPRL3, NRDE2, PRDX2, ATXN1L, DPM1, TIGD7, NEO1, DGKA, SLC50A1, CCDC174, UBR1, TENT4A,
CCZ1B, TIMM17B, SEPSECS, WDR12, IFT70A, ZNF689, CFDP1, ZCCHC9, ZDHHC1, ZNF428, MIR3148, PRMT9, KIAA0513, TOP3A, CEP78, PARP14, CCDC7, MAPT, BET1L, CENPK, PEMT, DUS2, ZNF214, ZNF639, MIR718,
HEXA-AS1, NDUFB5, RNF135, GNE, RHNO1, ERLIN1, PRXL2A, MTHFS, TARS1, KITLG, SULF1, PLAC9, NSUN3, IARS1, ARL15, AKAP7, MIR933, SFXN3, PSPC1, WAC, ISY1-RAB43, COPB1, ZNF804A, AP5Z1, H2AC20,
PRRC2C, SPTSSA, DDB1, ZNF568, ANKRD17, IL12B, TIGD6, LIMA1, HSPBAP1, TMEM87A, HSP90B1, PRRC1, USP8, SNORD55, AOX1, PSMC3IP, MIR611, PEX13, AIFM1, HBS1L, ENTPD7, LOC644838, PFKM, SLC35A3, MIR3652,
LINC00467, CLN3, ZNF180, C1orf74, FKBP11, KLHDC1, FAM229B, CHCHD5, NUP93, RBM48, TMEM52B, RNFT1, TPP2, ZSCAN22, ATG13, OSGEP, ADPGK, TRAPPC2B, ZSWIM7, EIF4ENIF1, WDR83, CHD9, RGS2, GPAM, LOC728024,
P3H4, MALSU1, XPO5, CENPC, SLC25A12, SNORA65, UBIAD1, C19orf47, CEP126, COMMD10, GNPAT, SLC17A5, CAST, PMPCB, UBAP1, MARVELD1, CDC42BPB, CNPY2, ATP5PO, DNAJB4, CSDC2, VMP1, HEPN1, DPM3, MRPL9,
PFN4, GOLPH3, DTD2, MTRF1, SUMO2, SNORA48, ZEB1-AS1, CFAP97D1, NKRF, SLX9, AK3, ALPK1, UBE2Q2, SON, RBKS, IL1B, SNORD25, TMEM35B, ECPAS, GLMN, ICE1, GPATCH4, SCYL2, RBM8A, ZNF284,
PHAF1, RAB1B, SCYL1, MRPL54, DHX32, HNRNPA1, ZNF317, RXYLT1, ZNF749, CEP55, CFAP57, RPL36A-HNRNPH2, FIRRM, PPWD1, CHIC1, SRP19, SP110, REEP4, SPATA24, SYMPK, SWT1, MCFD2, MRPL22, NDE1, ZNF226,
YWHAH, TPD52L2, NUDT12, NBPF3, ZBTB45, DNAAF2, ARMH1, ZNF793, FLJ30679, MIR4708, PARP16, SCAF4, GPSM1, NCAPD2, PAN3, COPZ2, BTBD9, PNRC1, OBI1, DBF4B, C18ORF21, POLG2, PHAX, C21orf58, TNPO3,
NDC80, PAFAH2, TLR1, TWF1, SLC25A38, SCRN3, GOSR1, PCDHGC5, TIMM22, TRNT1, ZNF815P, KCTD7, ZBTB34, TMEM45A, LUZP6, BTAF1, PLAC1, C1D, PSMD4, DUS1L, ISCU, BLOC1S5-TXNDC5, AASDH, VEZF1, RPL36A,
PTPMT1, RNF181, NUP85, ZNF358, HARS2, EXOC7, GABPB2, MRTO4, DOCK10, FASTKD4, LRWD1, IFIH1, BCCIP, DDX60, H4C13, THUMPD3, ERAL1, ASB16-AS1, TBCK, SUGP1, RANBP6, LRRC47, ZNF274, MCU, TOP2B,
ANKFY1, RBM12B-AS1, ERCC3, BORCS8, ATP5MC3, TBL3, BMS1P4, GMEB2, TMEM234, HOOK3, EXOC3-AS1, UTP4, SMG7, THG1L, LAMTOR5, ZNF615, SUFU, MIS18BP1, SNORA14B, CEP41, N4BP2L2, LOC730101, USF3, REL, CHMP3,
USP34, GRWD1, MIR4676, ZNF460, DYNC1LI1, NDUFB9, CCDC9B, C2orf42, NCKIPSD, SUGT1P3, TOX4, WDR90, TATDN1, DPH5, KIF20A, SNORA61, KIF24, ARL6, UBA7, PHF20L1, ACOX3, SEC24C, SOD3, DXO, DONSON,
FANCF, DOCK7, ANXA2R, NPHP3-ACAD11, LOC646626, MFN1, TTC14, DPY30, MOSPD1, RCN2, EIF3B, ZNF609, CRLF3, TGDS, NAA80, HMGN5, ZNF222, EDC3, C11ORF48, ATP1A1-AS1, MRRF, RUFY2, OXTR, IFIT1, ZNF197,
PRDX5, GLIS1, TRPT1, ARL4A, CBX5, PPP1R1C, PTGER2, ABITRAM, CNOT9, PDIA5, DUT, MAP3K12, BMAL2, RO60, PSMC6, SH3D19, MTHFD2L, METTL13, TIMM8A, SNRNP200, NOP10, CRIPT, RHOA, RBL2, BZW1,
MOXD1, RBMS3, ORC6, PAPSS1, H3C6, EMC1, MIR3668, FANCM, APBB1, KDM5B, ZNF229, ZNF345, ZNF436, IFT74, SUPT7L, TCP11L2, KPNA4, ASCC1, ETFA, CARD8, FAT4, ITGA3, GRIPAP1, ANKMY2, GGT5,
MIR4469, IL7R, ADAT2, PEX7, MBD1, SLF2, THOC1, ZNF747, H3-3A, HDAC2, PICK1, POMZP3, CDC26, PUS7L, LETMD1, MTG2, SNHG1, EEF1A1, GIN1, LRRCC1, SDSL, BABAM2, EBI3, COX7A2, FNBP4,
JUNB, HNRNPK, RNF7, KIF7, ORMDL1, TMEM106A, DHX30, UQCRC2, MAPKAPK5, TMEM177, RBPMS, CHM, MIR22HG, GEMIN8P4, ODAD2, SMAD4, AIG1, BOLA3, TEAD4, MAU2, H3P6, MIS12, KCNF1, ADPRM, METTL2B,
RAB3GAP2, SWI5, UGDH, CRTC1, ATP6V1E1, ATP2B4, NDUFA5, TRMT44, MVK, COX4I1, EFCAB13, NKAPD1, KRTAP4-6, KPNB1, C7, TIMMDC1, KCTD20, TRAF4, VIRMA, MARF1, TNRC18, TBC1D8B, CENPL, ALG2, RPS12,
RNU6ATAC, SUPT5H, SNRPD1, ZNF573, C11orf65, THOC5, ASTE1, BZW2, ZKSCAN7, HARS1, TTI1, UFD1, SUCLA2, OXLD1, PPIB, ZNF542P, SFT2D1, COQ5, WDR73, BPHL, KIAA0753, KDM3B, SLC35D2, PYROXD2, NAT10,
COPS3, YTHDF3, ZNF79, STX4, SARNP, EIF2B2, LOC339803, SDHC, TEX26, ZNF780B, GTF2E1, C1orf52, UBXN8, OR8D1, LINC00471, TRMT1L, PABIR1, CAPZA1, MIR31HG, ZNF70, ELP1, ACO2, LOC728819, SLC9B1, IST1,
MIR4741, CLCN2, ZNF33B, MT1X, KRR1, MBD5, RWDD4, ROBO4, NEGR1, ZNF69, TM2D1, RRN3P2, LOC100130451, PCCA, TGS1, DNAJA1, LINC00619, COPB2, HSP90AB1, GPATCH3, ZPR1, ZNF346, CLIP1, TCF4, PIGF,
KIN, ARL1, C6orf52, ATM, ZNFX1, DDIT4, PEX39, PRORP, BANF1, TUBG1, MMAB, TWNK, SLC2A3, CCNL1, AEBP2, ASH2L, IDS, MIR30D, TCERG1, AKT1S1, BORCS8-MEF2B, PDCD7, EDEM2, SP100, TCEAL3,
UQCRB, MAPK3, NDUFB11, PAG1, SLC40A1, RBM25, PDE8A, OR2S2, MICAL1, TMEM135, SYT11, BTBD10, KLHL20, AFG1L, ADSL, TIGD1, TIGD2, NOL11, LINC01816, PIP4P2, UBAP2L, MRPL15, RPAP2, DAB2IP, PTGS2,
SCNM1, ZNF189, ZNF585B, LAMB2, ZNF629, SCLT1, RBBP8, PRR13, KPTN, PMPCA, PTTG1IP, AHSA1, ATP5MF-PTCD1, FRMD6-AS1, OXA1L, TMEM258, DTX3, COASY, TIMM8B, OR2F2, UBXN1, SLC67A2, FGF1, NUBP1, ZSCAN21,
ACAD10, EPB41L2, KRTAP4-8, CCDC137, BRD9, ZNF660, YOD1, IRF9, MT1E, SLC38A12, FTL, RAP2A, ZNF684, GATD3, CAND2, RIC8B, ZWILCH, BORCS5, LINC00102, NUP98, DDX19A, GOLGA1, CFAP70, GEMIN7, MIR4439,
ZNF223, HACD2, C3AR1, KCTD21, CD274, PORCN, SNORD27, RNF25, TSPYL3, RBM10, SMIM26, ZNF780A, SNORD78, SPTLC3, RNASEH1, IFI27L2, FAM174A, CXCL3, FLOT2, SLX4IP, TSHZ3, VPS13B, TSLP, ACBD5, TDP2,
C9orf43, HACL1, PCNX1, SLC2A5, MIR4470, ASPH, HELLS, VPS28, PTRH2, NOP2, COA4, FBXL18, TCTA, ZNHIT1, IFT88, PRR14, ERMARD, EML4, PRDX4, TSG101, LNPEP, PSG6, SDHAF2, ASF1A, FAM222B,
TRAP1, TRIM61, CD164, LOC100130691, POLR1A, IFT22, CCDC169-SOHLH2, ZDHHC4, PDZD7, CMAHP, DKC1, ARCN1, MRPS11, PGGT1B, IFI44L, GTF2F2, C14orf119, YAE1, PRCD, RPRD1A, SKA3, PPP2R3C, IKBIP, AKAP9, R3HCC1L,
NT5C3B, PSME3IP1, GPR19, TSNAX-DISC1, MED11, GLOD4, MGC72080, RNF138P1, FAM3C, OR51B2, EXO5, NGLY1, CARD8-AS1, ZNF544, DMAP1, SELENOI, IRAK2, MCM7, TRAPPC11, TTC19, EIF5B, MRPS21, VAMP5, CYBC1, TUG1,
MCEE, DENR, IFITM2, AXDND1, DELE1, SEH1L, ERGIC1, NMT2, PLAA, LOC642852, UBL7, RAP2B, TATDN3, ASNSD1, PAPSS2, PPHLN1, RPUSD3, TUSC3, IFT70B, NME1-NME2, P3H1, CTSK, ZNF75A, UCHL5, DORIP1,
VPS45, CCDC66, LSM14A, MRPL57, ABI3, CA12, ZNF397, LOC283299, NCDN, KTN1, SRM, ZNF169, ST7-AS1, PPP6C, SENP7, EFCAB6, NAXE, LOH12CR2, ZNF444, MTPN, SEC23A, EIF2S3, PPID, TRPM4, PHC1,
TRAF6, MIR3154, B4GALT5, NUP188, ATP5MF, MANEA, SRP72, MLC1, ITGA1, TUBA1B, CDIN1, LHFPL1, COPG2, PIAS3, EXOC3, ARMCX4, CPLANE2, HNRNPD, DERA, ZNF700, UBE4A, AP5M1, SNORA27, ZC3H6, ZC3H18,
PRCC, NIPSNAP3A, SETDB1, LARS2, MTA3, CISD2, CITED2, COL7A1, IRAG2, SNORD65, RRAGC, LTV1, UBTD1, PRPF38A, THAP8, ZNF501, TXN2, NTMT1, RAB38, SGF29, SMG7-AS1, NRSN2, ZNF529, ZNF410, NPHP3,
SNTB1, DNAJC27-AS1, GABPA, BDH2, ECE2, COX11, FDX1, EPS15, VPS35, ATP5PF, EIF3L, MIR4486, GADD45A, METTL5, DEPDC5, RTL10, MED6, C1GALT1, STRADA, UBE2D2, SUZ12, SIDT2, RCBTB2, ZNF2, MANBAL,
SNORD58A, BIRC5, SNORD2, LSMEM1, WDR3, C4orf51, GSK3B, TBC1D23, HEXA, GALNT11, ATP10D, AARS1, LSG1, PDHB, EHHADH, MFAP3, DPY19L3, TFPI, FBXO11, TTI2, LYPLA2, SCARNA3, ZMYM4, TMEM126A, LOC100132356,
ZNF547, SLC7A6OS, BAG1, PIAS2, RUSF1, KLHL21, PRDX6, LYPLAL1, ATG14, FILIP1, CPAP, H2BC5, YIPF4, RTRAF, RHOBTB3, PCED1A, HIGD2B, RPS25, RAP1B, MIR4799, IRAK1, EMC8, MRPS16, MTHFD1, CDKAL1,
MTFR2, PRRC2B, PTTG1, C2CD3, RPF1, TMEM147, PAN2, SH3BGR, NEK1, FBXW2, COA6, LOC100505841, SPG21, DIMT1, SNORD114-28, NIPBL, KIAA0319L, MED12, BRAP, CPT2, TMEM50B, FANCL, PIP5K1A, AAGAB, SNHG9,
RAD51AP1, SLC38A2, RNF11, GNL3, EMC7, CACNB1, MRPS35, ZNF513, GPRASP3, RICTOR, TFIP11, SENP1, ACSL4, NCAPH, CETN3, RPLP2, INTS9, RANBP2, GPR180, TARS3, MTIF2, TSHZ1, TMEM128, DNAI7, MAP2K3,
POLR2K, FCSK, NECAP1, FCF1, KDM5A, SYNJ2BP, DDX42, SRF, ATAD1, LOC100287944, AP1B1, L3MBTL2, CUTC, MPLKIP, ECD, OIP5-AS1, TSN, SNRPE, RAB2B, CGRRF1, ETV5, RPA1, LOC100505795, EEF1G, AZIN1,
SENP8, C5orf34, TNFRSF10A, SLC10A3, SNX17, MXRA8, CCDC77, DTX3L, DCTN6, TMEM14B, SERPINB8, UTP3, EEF1AKMT2, CLDN4, NME1, PQBP1, LOXL2, PCGF6, METTL25, LOC100130950, SPAG5-AS1, SWAP70, ARFIP2, PDCD11, MIR210HG,
GLMP, SSB, IRAG1-AS1, C17orf75, THSD1P1, GNPDA2, MYO6, USP11, WDR77, MTERF1, ALKBH1, TACO1, METAP2, SRP68, TKFC, ATRAID, ANKS1A, CZIB, LOC339529, ATP6V0D1, DEMA1, VRK2, HERC3, TSC1, UNC45A,
MOV10, FBXL9P, PAM, ZNF322, PMS1, SMG6, ELOF1, IFNGR2, G6PC3, SNORA6, HINFP, NAP1L1, ACTR2, COX7C, PHPT1, MIR3193, FOXM1, GTF3C2, TMEM217, PDE7A, RNASEL, CAMSAP2, RPF2, CFL2, PSME3,
TRIP11, TMED4, RFX7, ZNF106, FSAF1, CRPPA, TMUB2, POLR1H, PRPF3, TMEM79, PLEKHG4, ELAVL1, GPR155, MED24, TXNL4A, SMCHD1, CHAC2, ADGRA2, SMC6, KRTAP1-5, TUBGCP4, INPP5F, MRPL49, TM9SF2, VTI1A,
TMEM8B, SUCLG2, ZFP69B, ABL1, MRPL1, CENPH, FAF2, ZSCAN23, CEBPZ, OR51V1, CLXN, UQCC3, C19orf48P, ELOB, POP1, TSPO, CCDC28A, MIF, SNORD58B, GOSR2, RAB5A, LINC00652, LOC152225, ARB2A, GPATCH2,
GCFC2, MIR3184, IFT25, PLOD2, USP40, NAT9, FYRD1, VCPKMT, IFT57, BLMH, SMYD3, ZNF770, FAXDC2, ANKH, FAM186A, COXFA4, ZBED6, MIR548Z, MIR4295, PRDM10-DT, CTTN, CTDSPL2, STYXL1, DYNLT4, GLE1,
GNB1L, TMEM167A, SYVN1, CMC1, LOC100134868, CIPC, TAF2, SNORD45A, LOC100288842, ADNP, MOCS2, SRSF11, WDR89, KIAA1958, TMEM126B, SMYD5, TRAPPC4, MPHOSPH8, NOLC1, SLIRP-OT1, MAP7D1, HDHD2, GLIPR1L1, DGUOK, TMEM219,
ACIN1, POLR3C, FAS, EMC3, MIR1539, ACAD11, SMIM10, SSR4P1, RPS28, CCDC81, CNTROB, MAGED1, MIR423, ZNF213, MRPS15, TM9SF1, SNRPB2, RRN3, XRCC4, ZNF300, PRR12, CMSS1, COLGALT2, SKAP2, SART1,
H2AC13, MIR4757, MIDEAS, BBS4, RPS21, KMT2E, THAP12, C4orf36, CLEC3B, TMEM208, TRNAU1AP, SNX15, CERS5, ORC1, ST7-OT4, SCFD2, SLC52A2, SPAG5, WWTR1-AS1, ALS2, VAMP1, SPRYD3, ZNF583, ZNF524, MRNIP,
RAI14, SERHL2, SOCS5, HNRNPA1P10, PPIE, IQCH, SERTAD3, TRIM52, YIPF6, LOC100128398, GUF1, GATD1, PGAP4, NIF3L1, RHOT1, TCP1, ZDHHC7, GSS, HIKESHI, NFKB1, ZNF484, IFT52, RNF115, IKZF4, GMEB1,
SLU7, KIAA1328, NDUFAF7, NOSIP, ZNF546, ZNF548, CCNG1, MCRIP1, ATP5F1B, TUBB6, COMMD3-BMI1, GNL2, DNAJA3, ALDH7A1, FAU, COMMD2, CLTC, TGFB1I1, THADA, TYK2, LIN7C, CCDC167, CANX, MRM3, COL6A1,
RAB18, USE1, DDX19B, USP15, SNORA50C, ZFP37, SLTM, RAN, WBP11, CBFA2T2, NT5DC2, QARS, TXNDC17, YTHDC2, PSMB1, SNAR-E, ZC2HC1A, COG5, EEF1AKMT3, OSBPL7, BTF3L4, TNFSF12, TRIP13, NUBPL, CALCOCO1,
ZNF266, WASHC3, ZNF230, LCA5, UTP23, MIR152, GTSF1L, SETD5, POSTN, LOC100652768, RBSN, RUSC2, NSMCE2, CLCF1, CDC27, TCEAL7, MYLK-AS1, USP32, DMAC2L, WASH2P, RAD18, GOLGA2, FBL, COA1, ACAT2,
SPC24, TMEM248, MIR320C1, DDX27, CCT6A2P, PSMC5, TTC7A, LOC100505718, CALHM6, H4C11, TRUB1, CCDC83, MTMR2, BLOC1S5, ELP3, CATSPERE, TMEM230, OGT, VPS11, EIF6, MRPS18C, GART, LIPT1, EXOSC4, PICALM,
KLHDC3, RALBP1, SNORD15B, MRS2, ZNF510, LAMA2, TRAK2, CNOT4, SLC75A1, ZBTB6, SNRPG, SYNCRIP, FDXACB1, PPP4R3B, LUC7L3, DSCC1, DNAJC17, GAA, RAD51C, NOA1, MTRF1L, IRF2, RSPRY1, RETREG3, ZCCHC10,
DCN, ZNF432, LINC00161, CENPBD1P, TAPBPL, RBM34, SNORA9, SNRNP48, C6orf62, ALG1, ZNF836, KYAT3, NT5C1B-RDH14, TAF12, ISG20, MAPDA, SPPL3, GNB4, CCDC71, PIGK, TBC1D22A, KTN1-AS1, HARBI1, DHFR, OPA3,
SF3B1, POPDC3, KRABD4, NINL, EIF4E2, VPS4B, GKN1, PLK4, C5orf22, TXNDC11, LRRC23, TAMM41, DIP2A, NIPAL3, BUD13, CCAR1, RBM41, RFX5, DDX50, DDHD2, CHFR, STK36, SH3GL1, FMO5, ZNF674,
HMMR, APC, PPP1CA, COMMD3, SNX32, C4orf33, HTR7P1, SCO1, NEK4, UBE2D3, FAM162A, DNAL1, CRAT, ATG12, SSR1, DENND4A, SNORA7A, RPL39, ERCC6L2, DCAKD, TPGS2, CHTF8, PTPN23, HMBOX1, RAD51,
GOLGA3, ANKRD10, PCK2, WASHC5, PREPL, EIF3D, PRMT7, SUOX, HYCC2, MIR3153, KRCC1, LOC153684, E2F6, IRAK1BP1, TRIM23, SLC19A2, CCDC122, PCOTH, NDUFB3, TUBE1, NUDT21, CCDC134, PJA2, NLRP14, MCM3AP,
MTMR9, TAF6L, NFE2L2, DHX8, TAF1A, NOTCH2, RASA1, TTC3, MAST2, SLC9A8, MEPE, MUSK, GNL3L, PRDM15, FAM168B, PIH1D2, R3HDM4, BCL2L12, VPS4A, DYRK1A, KRT39, LEKR1, MIR4651, RBM18, ABCC1
